Organism: Homo sapiens
Source: Enrichr library PFOCR Pathways 2023
Set type: genes read from a pathway figure of a published paper
Resource: https://pfocr.wikipathways.org/

Genes (14):
ENDOG, GAL, MAPK14, NFKBIA, BAD, BIRC2, CRH, TRADD, CRAT, LIPI, APP, TRAF2, TH, TRA

Set: PMC3541279 F2
Study: PMC3541279
